# Negative Regulation of Protein Transport (GO:0051224)

Organism: Homo sapiens
Source: Enrichr library GO Biological Process 2026
Set type: genes annotated to a Gene Ontology biological process
Resource: http://www.geneontology.org/

Genes (26):
DDI2, ANXA13, PKDCC, ALDH7A1, APOE, DPH3, SNX12, RHBDF2, IL12B, DRD2, RSAD2, SERGEF, PPM1F, HMGCR, DRD4, INS, ADTRP, DRD3, LYPLA1, SNX3, CYP51A1, RHBDF1, IL12A, CSK, ERP29,
LYPLAL1
